Gene list: short 4th metacarpal
Species: Homo sapiens
Database: Harmonizome dataset HPO Gene-Disease Associations
Description: Short fourth metacarpal bone. (Human Phenotype Ontology, HP_0010044)
Link: http://compbio.charite.de/hpoweb/showterm?id=HP:0010044
Set type: phenotype
Association: gene-phenotype associations by mapping disease genes to disease phenotypes
Measurement: association by data aggregation

Genes (9):
LBR, PTCH1, FLNA, DCHS1, FAT4, SUFU, SHOX, GLI3, PTCH2
